1-phosphatidylinositol-4-phosphate 3-kinase activity
Canis lupus familiaris, Gene Ontology annotations

Catalysis of the reaction: a 1-phosphatidyl-1D-myo-inositol 4-phosphate + ATP = a 1-phosphatidyl-1D-myo-inositol 3,4-bisphosphate + ADP + H+.

Identifier: GO:0035005
Synonyms: phosphatidylinositol-4-phosphate 3-kinase activity
Parent terms: is a phosphatidylinositol kinase activity
Aspect: molecular function
Evidence codes: IBA biological aspect of ancestor; IEA electronic annotation

Genes annotated directly (3):
- PIK3CD (phosphatidylinositol-4,5-bisphosphate 3-kinase catalytic subunit delta): enables, IBA; IEA
- PIK3CA (phosphatidylinositol-4,5-bisphosphate 3-kinase catalytic subunit alpha): enables, IEA
- PIK3CB (phosphatidylinositol-4,5-bisphosphate 3-kinase catalytic subunit beta): enables, IBA; IEA

Genes annotated directly: enables, IEA; IBA (4):
PIK3CG, PIK3C2A, PIK3C2G, PIK3C2B
